Organism: Sus scrofa
Source: Gene Ontology annotations
Aspect: biological process
Evidence codes: IBA biological aspect of ancestor; IEA electronic annotation; ISS sequence or structural similarity

Genes annotated directly (8):
- CHRNA10 (cholinergic receptor nicotinic alpha 10 subunit): involved in, IBA
- COL11A1 (collagen type XI alpha 1 chain): involved in, IEA
- KCNQ1 (potassium voltage-gated channel subfamily Q member 1): involved in, IEA
- KIT (KIT proto-oncogene, receptor tyrosine kinase): involved in, ISS
- PTPRQ (protein tyrosine phosphatase receptor type Q): involved in, IBA
- TMC1 (transmembrane channel like 1): involved in, IBA
- TMC2 (transmembrane channel like 2): involved in, IBA; IEA
- WHRN (whirlin): involved in, IEA

GO term: detection of mechanical stimulus involved in sensory perception of sound
The series of events involved in the perception of sound vibration in which the vibration is received and converted into a molecular signal.
Identifier: GO:0050910
Synonyms: detection of sound; hearing, sensory transduction of sound; perception of sound, detection of mechanical stimulus; perception of sound, sensory detection of mechanical stimulus; perception of sound, sensory transduction of mechanical stimulus; sensory detection of mechanical stimulus during perception of sound
Parent terms: is a nervous system process; is a detection of mechanical stimulus involved in sensory perception; part of sensory perception of sound
